FOXG1 syndrome ORPHA:561854
Homo sapiens, Enrichr library Orphanet Augmented 2021

Set type: genes associated with a disease
Resource: http://www.orphadata.org/

Genes (101):
- ZNF536 (zinc finger protein 536)
- SOX21 (SRY-box transcription factor 21)
- NOL4 (nucleolar protein 4)
- GFAP (glial fibrillary acidic protein)
- ELAVL3 (ELAV like RNA binding protein 3)
- STMN4 (stathmin 4)
- ADGRB3 (adhesion G protein-coupled receptor B3)
- C11orf87 (chromosome 11 open reading frame 87)
- ELAVL2 (ELAV like RNA binding protein 2)
- TBR1 (T-box brain transcription factor 1)
- AMER2 (APC membrane recruitment protein 2)
- KIF1A (kinesin family member 1A)
- POU3F2 (POU class 3 homeobox 2)
- LINGO1 (leucine rich repeat and Ig domain containing 1)
- CERS1 (ceramide synthase 1)
- HPCA (hippocalcin)
- CSPG5 (chondroitin sulfate proteoglycan 5)
- SNAP91 (synaptosome associated protein 91)
- ZDHHC22 (zDHHC palmitoyltransferase 22)
- KCNQ2 (potassium voltage-gated channel subfamily Q member 2)
- CLVS2 (clavesin 2)
- SALL3 (spalt like transcription factor 3)
- SMIM45 (small integral membrane protein 45)
- PCDH10 (protocadherin 10)
- ADGRA1 (adhesion G protein-coupled receptor A1)
- MPPED1 (metallophosphoesterase domain containing 1)
- NOVA1 (NOVA alternative splicing regulator 1)
- FMN2 (formin 2)
- PURG (purine rich element binding protein G)
- ZCCHC12 (zinc finger CCHC-type containing 12)
- VAX1 (ventral anterior homeobox 1)
- DPYSL5 (dihydropyrimidinase like 5)
- KCNB2 (potassium voltage-gated channel subfamily B member 2)
- PPM1E (protein phosphatase, Mg2+/Mn2+ dependent 1E)
- KCNC1 (potassium voltage-gated channel subfamily C member 1)
- PPFIA2 (PPFI scaffold protein A2)
- GRM5 (glutamate metabotropic receptor 5)
- APLP1 (amyloid beta precursor like protein 1)
- SOX2 (SRY-box transcription factor 2)
- POU3F3 (POU class 3 homeobox 3)
- MAPK8IP2 (mitogen-activated protein kinase 8 interacting protein 2)
- RIPPLY2 (ripply transcriptional repressor 2)
- REEP2 (receptor accessory protein 2)
- BSN (bassoon presynaptic cytomatrix protein)
- NCAN (neurocan)
- PAX6 (paired box 6)
- KCNJ4 (potassium inwardly rectifying channel subfamily J member 4)
- ASTN1 (astrotactin 1)
- NPAS3 (neuronal PAS domain protein 3)
- INA (internexin neuronal intermediate filament protein alpha)
- HAPLN2 (hyaluronan and proteoglycan link protein 2)
- TMEM59L (transmembrane protein 59 like)
- SLC35F1 (solute carrier family 35 member F1)
- TMEM151B (transmembrane protein 151B)
- DPF1 (double PHD fingers 1)
- GAD2 (glutamate decarboxylase 2)
- CACNA1B (calcium voltage-gated channel subunit alpha1 B)
- SLITRK1 (SLIT and NTRK like family member 1)
- RND2 (Rho family GTPase 2)
- ACTL6B (actin like 6B)
- GAD1 (glutamate decarboxylase 1)
- LRRC4B (leucine rich repeat containing 4B)
- LY6H (lymphocyte antigen 6 family member H)
- GABBR2 (gamma-aminobutyric acid type B receptor subunit 2)
- NR2E1 (nuclear receptor subfamily 2 group E member 1)
- SULT4A1 (sulfotransferase family 4A member 1)
- GRIA2 (glutamate ionotropic receptor AMPA type subunit 2)
- SLITRK3 (SLIT and NTRK like family member 3)
- CACNG7 (calcium voltage-gated channel auxiliary subunit gamma 7)
- CAMKV (CaM kinase like vesicle associated)
- KIF5A (kinesin family member 5A)
- SH3GL3 (SH3 domain containing GRB2 like 3, endophilin A3)
- CELF5 (CUGBP Elav-like family member 5)
- SLC32A1 (solute carrier family 32 member 1)
- ATP2B3 (ATPase plasma membrane Ca2+ transporting 3)
- BRINP2 (BMP/retinoic acid inducible neural specific 2)
- NEUROD6 (neuronal differentiation 6)
- SLC8A2 (solute carrier family 8 member A2)
- SNCB (synuclein beta)
- TMEM179 (transmembrane protein 179)
- SCRT1 (scratch family transcriptional repressor 1)
- SP9 (Sp9 transcription factor)
- TMEFF2 (transmembrane protein with EGF like and two follistatin like domains 2)
- ZFHX4 (zinc finger homeobox 4)
- MIR9-1HG (MIR9-1 host gene)
- SHISA7 (shisa family member 7)
- PAK5 (p21 (RAC1) activated kinase 5)
- FOXG1 (forkhead box G1)
- MMD2 (monocyte to macrophage differentiation associated 2)
- LHX2 (LIM homeobox 2)
- SOX1 (SRY-box transcription factor 1)
- GAP43 (growth associated protein 43)
- VSTM2B (V-set and transmembrane domain containing 2B)
- TUBB2B (tubulin beta 2B class IIb)
- RFX4 (regulatory factor X4)
- ADGRV1 (adhesion G protein-coupled receptor V1)
- EPHA5 (EPH receptor A5)
- ERC2 (ELKS/RAB6-interacting/CAST family member 2)
- CASKIN1 (CASK interacting protein 1)
- ADCYAP1R1 (ADCYAP receptor type I)
- NXPH1 (neurexophilin 1)
